Organism: Candida albicans SC5314
Source: Gene Ontology annotations
Aspect: biological process
Evidence codes: IDA direct assay; IEA electronic annotation; IGI genetic interaction; IMP mutant phenotype; TAS traceable author statement

Genes annotated directly (24):
- AAF1 (C2H2-type transcription factor AAF1): acts upstream of or within, IGI with SGD:S000001458, SGD:S000000911 PMID:16321041
- ADH1 (Adh1p): acts upstream of or within, IMP PMID:40840579
- AFT2 (Aft2p): acts upstream of or within, IMP PMID:23626810
- AHR1 (Zn(II)2Cys6 transcription factor AHR1): acts upstream of or within, IMP PMID:21299649
- ALS1 (adhesin factor ALS1): acts upstream of or within, IDA PMID:15128742
- ALS3 (adhesin ALS3): acts upstream of or within, IDA PMID:15128742; IMP PMID:20709785
- ALS5 (Als5p): acts upstream of or within, IDA PMID:15128742; IDA PMID:15321986; IDA PMID:12200964
- ALS6 (Als6p): acts upstream of or within, IDA PMID:15128742
- ALS9 (flocculin): acts upstream of or within, IDA PMID:15128742
- ASC1 (40S ribosomal protein RACK1): acts upstream of or within, IMP PMID:21221944
- DFI1 (Dfi1p): acts upstream of or within, IMP PMID:20384695
- DSE1 (Dse1p): acts upstream of or within, IMP PMID:21760783
- EAP1 (adhesin EAP1): acts upstream of or within, IGI with CGD:CAL0000906, SGD:S000001458, SGD:S000000911 PMID:14665461; IGI with SGD:S000001458, SGD:S000000911 PMID:16321041; IMP PMID:17416898; IMP PMID:20709785
- EFG1 (KilA-N domain-containing central transcriptional regulator EFG1): acts upstream of or within, IMP PMID:14665461
- HIS4 (trifunctional histidinol dehydrogenase/phosphoribosyl-AMP cyclohydrolase/phosphoribosyl-ATP diphosphatase): acts upstream of or within, IMP PMID:9673013
- HWP1 (adhesin factor HWP1): acts upstream of or within, IMP PMID:20709785
- INT1 (Int1p): acts upstream of or within, TAS PMID:8552638; IMP PMID:9478896
- MP65 (putative family 17 glucosidase): acts upstream of or within, IMP PMID:21575184
- MSB1 (Msb1p): acts upstream of or within, IGI with SGD:S000001458, SGD:S000000911 PMID:16321041
- PBR1 (Pbr1p): acts upstream of or within, IMP PMID:19798425
- PGA63 (Pga63p): acts upstream of or within, IEA
- SWI1 (Swi1p): acts upstream of or within, IGI with SGD:S000001458, SGD:S000000911 PMID:16321041
- TEC1 (transcription factor TEC1): acts upstream of or within, IGI with SGD:S000001458, SGD:S000000911 PMID:16321041
- WOR1 (transcription factor WOR1): acts upstream of or within, IGI with SGD:S000001458, SGD:S000000911 PMID:16321041

Further genes annotated to more specific terms (53):
AAH1, ACE2, ADA2, ALS2, ALS4, ALS7, BCR1, CAALFM_C302870CA, CAALFM_C402260CA, CAALFM_C407140WA, CAALFM_C602420WA, CHS7, CRK1, CSH1, CUP5, CYC1, CYR1, DEF1, FMP28, GPD1, GPM1, HAP2, HAP31, HAP5, IFF4,
MET6, MNT1, MNT2, NOT5, NPT1, PDE2, PGA1, PHR1, PMT1, PRA1, RAP1, RAS1, RBT5, RHR2, SFL1, SFL2, SFP1, SOK1, SPF1, SSU81, STE2, TDH3, TPK2, TUP1, VMA11,
VMA4, XOG1, YVC1

GO term: cell adhesion
The attachment of a cell, either to another cell or to an underlying substrate such as the extracellular matrix, via cell adhesion molecules.
Identifier: GO:0007155
Parent terms: is a cellular process
Child terms with annotated genes: cell-substrate adhesion (50); cell-cell adhesion (32)
